Gene list: MP_ABNORMAL_SKELETAL_MUSCLE_FIBER_MITOCHONDRIAL_MORPHOLOGY
Species: Mus musculus
Database: MSigDB 2026.2.Mm, Mammalian Phenotype Ontology
Description: any structural anomaly of the semiautonomous, self replicating organelles in skeletal muscle fibers
Exact source: MP:0014344

Members (17):
Ano5 Cacna1s Capn3 Cav2 Cdk5rap1 Cisd3 Des Dguok Dst Mterf2 Mtm1 Orai1 Ppargc1b Ryr1 Serac1 Stim1 Vdac3
